Organism: Homo sapiens
Source: DSigDB
Evidence: ChEMBL activity

Targets (3):
- HSP90AA1 (heat shock protein 90 alpha family class A member 1)
- CDC37 (cell division cycle 37, HSP90 cochaperone)
- HSP90AB1 (heat shock protein 90 alpha family class B member 1)

Compound: geldanamycin
